GLI1 (GLI family zinc finger 1)
Homo sapiens, ChEA3 tissue library, brain

Content: genes co-expressed with the factor in samples of this tissue

Co-expressed genes (300):
E2F6P1, AC003005.4, PPIAP25, RP11-588F10.1, RP5-882O7.1, CTC-575C13.3, IGDCC3, HYAL1, TYMS, RPSA, HMGB1P38, RP11-864N7.2, AC133141.1, RP11-393I23.3, RP11-1081L13.3, RPL7A, RPS6, TSPAN18, RPL19, RP11-60C6.3, ANP32B, AC016739.2, RPL28, RPS13, TKT,
RPS16, OR52E4, EIF3CL, EIF3K, CTB-63M22.1, ECI1, HS3ST3A1, RPL35, RPL10A, ZNF90, RPL22, RPL11, OR56A3, RCC2, RAD51AP1P1, NDUFC2-KCTD14, RPL36, RPS2, RPS25, RANBP1, HNRNPAB, NACA, AC107983.4, RPS21, RP11-234N17.1,
FZD2, RP11-496B10.1, KLHL2P1, CTB-179I1.3, OR2B6, FBL, SOX3, RPS17, NXT1, FGFBP3, RP11-370B6.1, SNRPD3, LSM4, RACK1, RP11-1167A19.6, RPS15, MTND5P19, AC090498.1, ODC1, RPL6, RP11-475C16.1, MXD3, IGF2BP1, HOXB2, PCBP1,
CILP, BTF3, RPL5P29, SRM, ALPL, UHRF1, EEF1B2, RPL27, HNRNPM, FUS, OR7E33P, OR52L1, RPL13, YBX1, RPL23A, RPL36A, DTX4, RP11-452G18.2, RPS5, RP11-302I18.1, RPL12, RPS18, RPL18A, RPL17, RPL30,
SNRPD2, HNRNPD, SNRPA, RPL32, FGF19, RCN1, TMA7, ZMYND19P1, RP11-621K7.1, RPL35A, PTBP1, PRMT1, CENPV, RPL14, STAB1, RPS27, SRSF9, POU3F2, RP11-571I18.2, PHB2, AC006386.1, AC012005.1, RAN, ZFP36L1, FEM1AP2,
OR52N5, AC000089.3, RPLP2, AHCY, HES5, RPS26, EIF3F, LOC102724594, XRCC3, CYCSP12, PDCD5, RP11-290O12.1, TXNDC17, PABPC1, MIF, RPL36AL, SERF2, RP11-455B2.9, CH507-210P18.3, CKS1B, RP11-314A20.1, NOP53, RPL10AP5, ATP5F1AP2, RAD9A,
LRRC75A, UBE2I, NME2, MRPL11, KXD1, PRELID1, ANKRD19P, RPS23, SNRPF, DHX9, RPS8, LAPTM4B, CDT1, CMTM3, RP11-36C20.1, RPS3, DUT, C1QBP, RPL37, FAU, RPL24, NACA4P, JPT2, RPL18, HMGN1,
UQCRH, RPL13A, RPL5P34, RPS12P5, AC010970.2, RPLP0, H2AX, RPS12, RPL3P4, RPS24, SERBP1, TIMM13, MARS1, RPL23, RPS29, DNAJC25-GNG10, RPLP0P2, RPL41, RPL10, IRX5, RGS20, BX842568.2, RPS10, RP11-1099M24.7, TUFM,
RPL4, EIF4A1, MMAB, AC010904.1, ACCS, RPL5P3, SNRPD1, NUCLEOLIN, RP11-72M10.5, METRN, PCBP2, RIDA, PPP4C, HNRNPA1P46, RP11-547M24.1, SNRPFP4, GYPC, DENND1A, UBA52, MARCKSL1, GCC1, OR5M14P, IFNA22P, YIPF2, RPL13AP20,
AC002127.2, RPL36AP48, KIFC1, RPL12P38, SEPHS1, RPL38, FAM220BP, EIF4A1P3, CRABP2, OR2R1P, PHYKPL, EIF3L, PARK7, GATC, RPL8, LA16C-2F2.5, CCNK, KRTAP10-13P, FAM181A, CSTB, TBP, RP1-172I22.1, RPS9, MAGEF1, RPS7,
GRPEL2P3, SLC25A3, NDUFA6, RP11-397K18.1, TIMM8AP1, RP11-402P6.2, IL6RP1, RP5-1014O16.1, COMMD4, RPL5, ROBO2P1, UQCRFS1P3, PIGL, RP11-63K6.5, RP11-510M2.4, GTF3A, RP11-406A20.5, RP3-476K8.4, KRTAP10-12, ERH, CTD-2206N4.1, RP3-364H10.1, TMEM258, FAM90A8, AC083939.1,
RP11-61D1.2, ILF3, COX5A, OR52U1P, RP11-541H12.1, MRPS6P4, NDUFB2P1, RP11-369J21.11, RP11-221H10.1, RP11-349F21.1, RP11-168P6.2, RP11-1H8.6, AC009518.3, HNRNPA3, MOB1AP1, RPL22L1, MTND5P34, RP11-160C18.4, PRELID3BP2, GARIN3P1, CYP46A4P, RP5-1014O16.9, LRRC34P2, RP11-554D15.2, RP11-1042B17.4
